Organism: Homo sapiens
Source: Enrichr library Rare Diseases AutoRIF ARCHS4 Predictions
Set type: genes associated with a disease
Resource: https://amp.pharm.mssm.edu/geneshot/

Genes (200):
ABTB2, ACOD1, ADAM9, ADM, ADORA2A, ALCAM, AMPD3, ANO6, ANXA5, APP, ARHGAP10, ARHGAP31, ARHGEF10L, ARHGEF11, ARHGEF17, ATP13A3, ATP2A2, BCL3, CCL3L3, CCR5, CCRL2, CD274, CD40, CD63, CD81,
CDC42BPB, CDC50A, CDKN2B, CEBPB, CHMP4B, CLCF1, CLIC4, CNOT12, CREG1, CRIM1, CSRP1, CTNNA1, CTSB, CTSL, CTSZ, CXCL3, CXCL8, CYFIP1, DDR2, DOCK1, DRAM1, DSE, DUSP5, EFEMP2, EHD1,
EHD2, EHD4, EMP1, ENG, EPAS1, EPB41L3, FBN1, FKBP9, FNDC3B, FNIP2, FOSL2, FSTL1, GAS6, GNG12, GNS, GPR107, GPR84, GRAMD1A, GRINA, HDLBP, HEG1, HTRA1, ICAM1, IER3, IL10,
IL15RA, IL1B, IL1RN, IL27, IL6, IL6ST, IRAK2, ITGAV, ITGB1, ITGB5, ITPKC, ITPRIPL2, JCAD, KIF13A, KIF1C, KLF9, LACTB, LAMB1, LAMB2, LAMC1, LAMP1, LHFPL2, LILRB4, LMO7, LRP1,
LRRC32, MAP3K6, MAP4, MAPKAPK2, METRNL, MGLL, MMP14, MMP19, MRAS, MXRA8, MYO1C, MYO1E, MYOF, NDST1, NECTIN2, NEURL3, NFE2L1, NFE2L2, NFKB1, NFKB2, NIBAN2, NINJ1, NIPAL4, NPTN, NRP2,
NUCB1, PALM2AKAP2, PARVA, PCDHGB5, PDCD1LG2, PDE4DIP, PDGFB, PDGFRB, PFKFB3, PHLDB1, PI4K2A, PIM3, PLAUR, PLEKHM2, PLXND1, PPARD, PSAP, PTPN1, PTPRM, PTX3, PXDC1, RAB11FIP5, RAB7B, RASL11A, RGL1,
RHOQ, RNF19B, RPS6KA2, SAMD4A, SASH1, SCARB2, SDC4, SDF4, SEC61A1, SERPINB2, SETD7, SH3PXD2A, SH3PXD2B, SIRPA, SLAMF7, SLC12A4, SLC20A2, SLC2A6, SMAD7, SNX33, SNX9, SOCS3, SOD2, SPHK1, SPSB1,
SQOR, SQSTM1, SRC, SYNPO, TBC1D9, TICAM1, TIMP2, TJP2, TMBIM1, TMEM63B, TNFSF9, TNIP1, TNS3, TOM1, TOM1L2, TPM4, TRAF1, TRIP10, TSPAN4, UBE2Z, USP12, WI2-1896O14.1, ZBTB47, ZC3H12A, ZDHHC5

Set: Primary open angle glaucoma juvenile onset 1
